Organism: Homo sapiens
Source: Harmonizome dataset GO Biological Process Annotations 2025
Set type: biological process
Association: gene-biological process associations from curated gene annotations
Measurement: association by literature curation

Genes (41):
PRKN, UBE2E2, KLHL22, PEX2, UBE2O, UBE2R2, UBE2T, KBTBD8, TRIM37, PEX12, UBE2W, ZC4H2, MGRN1, ZNF598, TRIM41, KLHL12, ITCH, OBI1, MARCHF7, TOPORS, TRIM56, RNF126, CUL3, UBE3D, MSL2,
RNF220, UBE2E3, RNF10, UBE2E1, RAD18, TRIM25, NEURL1, RBX1, UBE2D3, HUWE1, STUB1, UBE2N, RNF152, FANCL, DTL, TRIM21

Gene set: protein monoubiquitination
Addition of a single ubiquitin group to a protein. (Gene Ontology, GO_0006513)
Link: http://amigo.geneontology.org/amigo/term/GO:0006513
